Transcription factor: Nr3c2 (nuclear receptor subfamily 3, group C, member 2)
Species: Mus musculus
Database: TFLink, small- and large-scale evidence

Targets (7):
- Fkbp5 (FK506 binding protein 5)
- Scnn1a (sodium channel, nonvoltage-gated 1 alpha)
- Mllt3 (myeloid/lymphoid or mixed-lineage leukemia; translocated to, 3)
- Tns1 (tensin 1)
- Sgk1 (serum/glucocorticoid regulated kinase 1)
- Rasl12 (RAS-like, family 12)
- Tsc22d3 (TSC22 domain family, member 3)
